Gene list: PMC6547541-13059 2019 1713 MOESM2 ESM.xlsx-Betw DN-Unnamed 87
Species: Homo sapiens
Database: Enrichr library Rummagene signatures
Study: PMC6547541
Set type: gene sets mined from supplementary tables of open-access papers
Resource: https://rummagene.com/

Labelled down (14):
ZMIZ2, TICAM1, NR1H2, ZBTB7A, SNCA, SMAD1, PRRX1, USP11, ZNF205, ZC3H12A, NOTCH3, NUP85, PLA2G10, POLR2A
